Disease: scoliosis
Species: Rattus norvegicus
Database: Rat Genome Database disease ontology annotations
Description: A bone structure disease characterized by an appreciable lateral deviation in the normally straight vertical line of the spine.
Identifier: DOID:0060249
Synonyms: scolioses
Parent terms: is a bone structure disease; is a Spinal Curvatures
Child terms with annotated genes: idiopathic scoliosis (14); craniosynostosis-scoliosis syndrome (1); congenital myopathy 19 (1); spondylocarpotarsal synostosis syndrome (2); rigid spine muscular dystrophy 1 (6); parastremmatic dwarfism (1); Short Stature, Amelogenesis Imperfecta, and Skeletal Dysplasia with Scoliosis (1); Tsukahara Syndrome (1); Macrocephaly, Alopecia, Cutis Laxa, and Scoliosis (1); CEREBELLAR DYSFUNCTION, IMPAIRED INTELLECTUAL DEVELOPMENT, AND HYPOGONADOTROPIC HYPOGONADISM (1); Familial Horizontal Gaze Palsy with Progressive Scoliosis (2); Kyphoscoliosis (37); SEIZURES, SCOLIOSIS, AND MACROCEPHALY SYNDROME (1)
Evidence codes: IEP expression pattern; ISO sequence orthology; ISS sequence or structural similarity

Genes annotated directly (234):
- Abcd4: ISO from ClinVar PMID:25741868
- Adamts17: ISO from ClinVar PMID:25741868
- Adamts2: ISO from ClinVar PMID:25741868
- Adnp: ISO from ClinVar PMID:25741868
- Ahdc1: ISO from ClinVar PMID:24791903
- Alg1: ISO from ClinVar PMID:17576681
- Alkbh8: ISO from ClinVar PMID:25741868
- Alms1: ISO from ClinVar PMID:25741868
- Amer1: ISO from ClinVar PMID:25741868
- Arf3: ISO from ClinVar PMID:25741868
- Arid1b: ISO from ClinVar PMID:17576681
- Asxl1: ISO from ClinVar PMID:16412590
- Asxl3: ISO from ClinVar PMID:25741868
- Atm: ISO from ClinVar PMID:11889466
- Atp8a2: ISO from ClinVar PMID:25741868
- Auts2: ISO from ClinVar PMID:25741868
- Bicd2: ISO from ClinVar PMID:25741868
- Bmper: ISO from ClinVar PMID:25741868
- Cacna1a: ISO from ClinVar PMID:17576681
- Cacna1c: ISO from ClinVar PMID:25741868
- Cacna1d: ISO from ClinVar PMID:28492532
- Cacna1e: ISO from ClinVar PMID:25741868
- Camta1: ISO from ClinVar PMID:25741868
- Cask: ISO from ClinVar PMID:18414213
- Cav1 (caveolin 1): ISO from ClinVar PMID:25741868
- Cbs: ISO from ClinVar PMID:10363126
- Ccnd2: ISO from ClinVar PMID:25741868
- Cdh23: ISO from ClinVar PMID:28492532
- Cdk13: ISO from ClinVar PMID:25741868
- Cep290: ISO from ClinVar PMID:25741868
- Chd7: ISO from ClinVar PMID:16400610
- Chrng: ISO from ClinVar PMID:16826520
- Col11a2: ISO from ClinVar PMID:25633957
- Col12a1: ISO from ClinVar PMID:28492532
- Col1a1: ISO from ClinVar PMID:25741868
- Col2a1: ISO from ClinVar PMID:16752401
- Col5a1: ISO from ClinVar PMID:25741868
- Col5a2: ISO from ClinVar PMID:17576681
- Col6a1: ISO from ClinVar PMID:25741868
- Colq: ISO from ClinVar PMID:10665486
- Crebbp: ISO from ClinVar PMID:25741868
- Csmd1: ISO from ClinVar PMID:25741868
- Ctsk: ISO from ClinVar PMID:10074491
- Cul4b: ISO from ClinVar PMID:10978355
- Cyc1: ISO from ClinVar PMID:28492532
- Ddx3x: ISO from ClinVar PMID:25741868
- Dennd5b (DENN domain containing 5B): ISO from ClinVar PMID:25741868
- Dhtkd1: ISO from ClinVar PMID:25741868
- Dlg4 (discs large MAGUK scaffold protein 4): ISO from ClinVar PMID:25741868
- Dll3 (delta like canonical Notch ligand 3): ISO from CTD PMID:17849441
- Dmd: ISO from ClinVar PMID:11524473
- Dnah11: ISO from ClinVar PMID:25741868
- Dnase1l3: ISO from ClinVar PMID:25741868
- Dok7: ISO from ClinVar PMID:16794080
- Dync1h1: ISO from ClinVar PMID:25741868
- Dync2h1: ISO from ClinVar PMID:22499340
- Dyrk1a: ISO from ClinVar PMID:25741868
- Dysf: ISO from ClinVar PMID:11468312
- Ecel1: ISO from ClinVar PMID:23236030
- Efemp1: ISO from ClinVar PMID:25741868
- Ehmt1: ISO from ClinVar PMID:15805155
- Elp1 (elongator acetyltransferase complex subunit 1): ISO PMID:11097445
- Emc1: ISO from ClinVar PMID:25741868
- Ep300: ISO from ClinVar PMID:25741868
- Fbn1: ISO from ClinVar PMID:10874320; ISO PMID:24833718
- Fbn2: ISO from ClinVar PMID:17576681; ISO PMID:24833718
- Fgfr3: ISS from MouseDO
- Flvcr1: ISO from ClinVar PMID:21070897
- Fn1: ISO from ClinVar PMID:25741868
- Foxg1: ISO from ClinVar PMID:25741868
- Fxr1: ISO from ClinVar PMID:25741868
- Gabrb2: ISO from ClinVar PMID:25741868
- Gabrb3: ISO from ClinVar PMID:23934111
- Galns: ISO from ClinVar PMID:16287098
- Gars1: ISO from ClinVar PMID:25741868
- Gbe1: ISO from ClinVar PMID:25741868
- Gdf3: ISO from ClinVar PMID:25741868
- Gli3: ISO from ClinVar PMID:20672375
- Glmn: ISO from ClinVar PMID:25741868
- Gnas: ISO from ClinVar PMID:25741868
- Gnb1l: ISO from ClinVar PMID:22095694
- Grin1: ISO from ClinVar PMID:25741868
- Grin2a: ISO from ClinVar PMID:26467025
- Grin2b: ISO from ClinVar PMID:25741868
- Hace1: ISO from ClinVar PMID:26424145
- Hars1: ISO from ClinVar PMID:25741868
- Huwe1: ISO from ClinVar PMID:25741868
- Ids: ISO from ClinVar PMID:25741868
- Ifih1: ISO from ClinVar PMID:25620204
- Ighmbp2: ISO from ClinVar PMID:23566544
- Insr: ISO from ClinVar PMID:25741868
- Itpr1: ISO from ClinVar PMID:10664581
- Jag1: ISO from ClinVar PMID:25741868
- Kcna1 (potassium voltage-gated channel subfamily A member 1): ISO from ClinVar PMID:23349320
- Kcnq2: ISO from ClinVar PMID:12742592
- Kcnt1: ISO from ClinVar PMID:25741868
- Kdm3b: ISO from ClinVar PMID:25741868
- Kif1a: ISO from ClinVar PMID:25265257
- Kif1b: ISO from ClinVar PMID:25741868
- Klhl40: ISO from ClinVar PMID:25741868
- Kmt2d: ISO from ClinVar PMID:28492532
- Kras (KRAS proto-oncogene, GTPase): ISO from ClinVar PMID:20147967
- Lama2: ISO from ClinVar PMID:18700894
- Larp7: ISO from ClinVar PMID:25741868
- Lins1: ISO from ClinVar PMID:28492532
- Lmna: ISO from ClinVar PMID:25741868
- Lonp1: ISO from ClinVar PMID:25741868
- Loxhd1: ISO from ClinVar PMID:24033266
- Lrp2: ISO from ClinVar PMID:25741868
- Lrp5: ISO from ClinVar PMID:25741868
- Ltbp2: ISO from ClinVar PMID:25741868
- Magel2: ISO from ClinVar PMID:25473036
- Man1b1 (mannosidase, alpha, class 1B, member 1): ISO from ClinVar PMID:24566669
- Map2k2: ISO from ClinVar PMID:17366577
- Mapkbp1: ISO from ClinVar PMID:25741868
- Mark2: ISO from ClinVar PMID:25741868
- Mecp2 (methyl CpG binding protein 2): ISO from ClinVar PMID:10767337
- Med12: ISO from ClinVar PMID:25741868
- Mettl23: ISO from ClinVar PMID:24501276
- Mfn2: ISO from ClinVar PMID:16762064
- Mipep: ISO from ClinVar PMID:25741868
- Mmp1: IEP PMID:21554726
- Morc2: ISO from ClinVar PMID:25741868
- Mre11: ISO from ClinVar PMID:23080121
- mt-Nd1 (NADH dehydrogenase 1, mitochondrial): ISO from ClinVar PMID:23246842
- Myh11 (myosin heavy chain 11): ISO from ClinVar PMID:25741868
- Myh3: ISO from ClinVar PMID:17576681
- Myh7: ISO from ClinVar PMID:17576681
- Myo15a: ISO from ClinVar PMID:24033266
- Myo18b: ISO from ClinVar PMID:25741868
- Myt1l: ISO from ClinVar PMID:25741868
- Nadsyn1: ISO from ClinVar PMID:25741868
- Nalcn: ISO from ClinVar PMID:25683120
- Nf1: ISO from ClinVar PMID:10712197
- Nfib: ISO from ClinVar PMID:25741868
- Ngly1: ISO from ClinVar PMID:24651605
- Nhs: ISO from ClinVar PMID:14564667
- Nono: ISO from ClinVar PMID:25741868
- Notch1: ISO from CTD PMID:17849441
- Nsd1: ISO from ClinVar PMID:12464997
- Ntrk1 (neurotrophic receptor tyrosine kinase 1): ISO from ClinVar PMID:10861667
- Obsl1: ISO from ClinVar PMID:19481195
- Ogt: ISO from ClinVar PMID:25741868
- Osgep: ISO from ClinVar PMID:25741868
- Pcdh19: ISO from ClinVar PMID:25741868
- Pdcd10: ISO from ClinVar PMID:15543491
- Pde6a: ISO from ClinVar PMID:22128245
- Pdgfrb: ISO from ClinVar PMID:25741868
- Pdha1: ISO from ClinVar PMID:25741868
- Pex6: ISO from ClinVar PMID:15542397
- Phip: ISO from ClinVar PMID:25741868
- Piezo2: ISO from ClinVar PMID:25741868
- Pkd1: ISO from ClinVar PMID:25741868
- Pla2g6: ISO from ClinVar PMID:19138334
- Plcg1 (phospholipase C, gamma 1): ISO from ClinVar PMID:25741868
- Plod1: ISO from ClinVar PMID:10874315
- Pls3: ISO from ClinVar PMID:25741868
- Pmp22: ISO from ClinVar PMID:10078969
- Poc5: ISO from ClinVar PMID:25642776
- Pogz: ISO from ClinVar PMID:25741868
- Polr3a: ISO from ClinVar PMID:25741868
- Pomt1: ISO from ClinVar PMID:17878207
- Ppp2r5c: ISO from ClinVar PMID:25741868
- Ppp2r5d: ISO from ClinVar PMID:25741868
- Pqbp1: ISO from ClinVar PMID:21267006
- Ptch1: ISO from ClinVar PMID:25741868
- Ptpn11: ISO from ClinVar PMID:11992261
- Pura (purine rich element binding protein A): ISO from ClinVar PMID:25741868
- Pycr1: ISO from ClinVar PMID:19576563
- Qars1: ISO from ClinVar PMID:24656866
- Rac1: ISO from ClinVar PMID:25741868
- Rnaseh2b: ISO from ClinVar PMID:16845400
- Rnu6atac: ISO from ClinVar PMID:25741868
- Rogdi: ISO from ClinVar PMID:22424600
- Rpl13: ISO from ClinVar PMID:23956136
- Rps6ka3: ISO from ClinVar PMID:25741868
- Ryr1: ISO from ClinVar PMID:15731587
- Sacs: ISO from ClinVar PMID:25741868
- Satb2: ISO from ClinVar PMID:25533962
- Scaf4: ISO from ClinVar PMID:25741868
- Scn1a: ISO from ClinVar PMID:17347258
- Scn2a: ISO from ClinVar PMID:12620097
- Scn8a: ISO from ClinVar PMID:25741868
- Selenon: ISO from ClinVar PMID:12192640
- Setd5: ISO from ClinVar PMID:25741868
- Sh3tc2: ISO from ClinVar PMID:14574644
- Sin3a: ISO from ClinVar PMID:25741868
- Slc25a4 (solute carrier family 25 member 4): ISO from ClinVar PMID:25741868
- Slc2a10: ISO from ClinVar PMID:17935213
- Slc9a6: ISO from ClinVar PMID:25741868
- Smarcal1: ISO from ClinVar PMID:11799392
- Snap25: ISO from ClinVar PMID:25741868
- Sos1: ISO from ClinVar PMID:17143285
- Sox9: ISO from ClinVar PMID:25741868
- Spop: ISO from ClinVar PMID:25741868
- Sptbn1: ISO from ClinVar PMID:25741868
- Sptbn4: ISO from ClinVar PMID:28540413
- Sqstm1: ISO from ClinVar PMID:24042580
- Stx1b: ISO from ClinVar PMID:25741868
- Stxbp1: ISO from ClinVar PMID:25741868
- Syt1: ISO from ClinVar PMID:15456828
- Tapt1: ISO from ClinVar PMID:25741868
- Tbcd: ISO from ClinVar PMID:25741868
- Tbx2: ISO from ClinVar PMID:25741868
- Tbx6: ISO from ClinVar PMID:25564734
- Tcf20: ISO from ClinVar PMID:25741868
- Tcf4 (transcription factor 4): ISO from ClinVar PMID:25741868
- Tenm4: ISO from ClinVar PMID:25741868
- Tgfb3: ISO from ClinVar PMID:25741868
- Tgfbr2: ISO from ClinVar PMID:18781618
- Tmco1: ISO from ClinVar PMID:25741868
- Tp63: ISO from ClinVar PMID:10535733
- Tph1: ISO PMID:18794762
- Trio: ISO from ClinVar PMID:25741868
- Trps1: ISO from ClinVar PMID:11112658
- Trpv4: ISO from ClinVar PMID:15152081
- Tspear: ISO from ClinVar PMID:24033266
- Ttn: ISO from ClinVar PMID:17576681
- Tubb2b: ISO from ClinVar PMID:23001566
- Tubb3: ISO from ClinVar PMID:18414213
- Tubb4a: ISO from ClinVar PMID:22791712
- Ubr5: ISO from ClinVar PMID:25741868
- Ugp2 (UDP-glucose pyrophosphorylase 2): ISO from ClinVar PMID:25741868
- Unc80: ISO from ClinVar PMID:28492532
- Upf3b: ISO from ClinVar PMID:16199547
- Utp20: ISO from ClinVar PMID:25741868
- Wdr44: ISO from ClinVar PMID:25741868
- Wwc3: ISO from ClinVar PMID:25741868
- Xylt2: ISO from ClinVar PMID:26027496
- Yars2 (tyrosyl-tRNA synthetase 2): ISO from ClinVar PMID:25638461
- Zbtb47 (zinc finger and BTB domain containing 47): ISO from ClinVar PMID:25741868
- Zfp335: ISO from ClinVar PMID:25741868
- Zfp469: ISO from ClinVar PMID:25741868
- Zic2: ISO from ClinVar PMID:11285244

Genes annotated directly: ISO from ClinVar (26):
Kif5b, Smarce1, Coq8b, Hecw2, Usp9x, Slc17a5, Adar, Kmt5b, Slc35a2, Pcnt, Slc6a1, Stt3a, Gfap, Il1rapl1, Eftud2, Csnk2b, Champ1, Depdc5, Tgfbr1, Bdp1, Ankrd11, Frmpd4, Stat3, Traf7, Camk2b,
Dpf2

Shown not to apply (1):
- Tph1 : no association, ISO PMID:21192222; ISO PMID:21308753

Further genes annotated to more specific terms (48):
Med13l, Fndc1, Arid1a, Hoxd10, Ar, Greb1l, Slc10a7, L1cam, Prdm13, H1f4, Arvcf, Ap4s1, Ercc6, Runx3, Pdzd4, Deaf1, Dhrs3, Hoxd11, Atp1a3, Hoxa11, Acta1, Mapk7, Fkbp14, Adgrg6, Prmt5,
Zfp407, Robo3, Hmgcs1, Slc6a9, Rin2, Hoxc10, Vps13b, Gpd1, Sgsh, Dcc, Mbtps1, Aspm, Kif7, Pgap3, Col1a2, Elac2, Flnb, Pax7, Ext2, Actb, Celsr2, Nbas, Slc22a5
